GOBP_NEGATIVE_REGULATION_OF_SECRETION
Homo sapiens, MSigDB 2026.2.Hs, GO biological process

negative regulation of secretion

Exact source: GO:0051048

Members (158):
CHGA, RAB7A, WDR41, GHSR, BMP8A, NMU, SNCA, INHBB, MIR29B1, REST, HTR1B, DCANP1, LILRB1, FAM3D, MIR93, CYP4F2, VAMP3, EDN1, SERGEF, ADRA2B, CD200, MIR199A1, INS, JAGN1, NCKAP1L,
ABCC8, DRD3, ABAT, CD74, RAP1BL, HMGCR, SYT4, OSM, SRRM3, CCR2, GNAQ, IL12B, VPS4B, GGCX, TSPO, FCGR2B, ADORA1, STXBP6, TNFRSF1A, RAP1B, PLA2R1, RAP1A, GJA1, FGF23, IDH2,
FFAR4, HLA-F, CDK5, NR1H3, CD300A, TNFRSF1B, INHA, PTGER3, VAMP8, C9orf72, TFF2, UCP2, INHBA, SIRT4, MIR30C1, OPRK1, FRMD4A, MTNR1B, ACSL4, IRS1, OPRM1, IL1RAPL1, MIR19B1, EPHA5, MIDN,
TACR2, MIR146A, SPX, CRHBP, SYT1, SMCR8, RHBDF1, SPI1, NPVF, KCNB1, RSAD2, GNAI2, ADRA2A, ERP29, PSMD9, CCN3, RAB33B, RAB11FIP1, PRKN, ADTRP, TIFAB, ANXA1, KCNK9, PIM3, F2R,
DRD2, SCT, PDE1C, NMB, IL12A, SYT11, IL1B, LGALS9, NPY5R, IL11, NPY2R, CBARP, ATP9A, CARTPT, P2RY1, WNK3, LEP, DRD4, LIF, NPSR1, STXBP3, KLF7, EGF, FOXO1, GNAI1,
CRY2, GNAZ, NRG1, ADRA2C, RHBDF2, PTGER1, MIR766, CYP51A1, MIR33A, RAB11FIP3, NEUROG1, RAB11FIP5, PDE8B, HADH, ERBB3, TNF, GNAO1, APOE, NPFF, GRM7, UCN, MIR19A, SLC30A1, PNKD, STK39,
FMR1, KCNJ11, DPH3, NOTCH1, CEACAM1, CRY1, GABBR1, CD84
